GO term: [acetyl-CoA carboxylase]-phosphatase activity
Species: Mus musculus
Database: Gene Ontology annotations
Description: Catalysis of the reaction: [acetyl-CoA carboxylase]-phosphate + H2O = [acetyl-CoA carboxylase] + phosphate.
Identifier: GO:0050406
Parent terms: is a phosphoprotein phosphatase activity
Aspect: molecular function
Evidence codes: EXP inferred from experiment; IEA electronic annotation

Genes annotated directly (1):
- Nit1 (nitrilase 1): enables, EXP PMID:28373563; IEA
